spinal cord development
Rattus norvegicus, Gene Ontology annotations

The process whose specific outcome is the progression of the spinal cord over time, from its formation to the mature structure. The spinal cord primarily conducts sensory and motor nerve impulses between the brain and the peripheral nervous tissues.

Identifier: GO:0021510
Parent terms: is a animal gross anatomical part developmental process; part of central nervous system development
Child terms with annotated genes: spinal cord patterning (21); cell differentiation in spinal cord (67); dorsal spinal cord development (22); ventral spinal cord development (61); spinal cord ventral commissure morphogenesis (3)
Aspect: biological process
Evidence codes: IDA direct assay; IEA electronic annotation; IEP expression pattern; ISO sequence orthology; ISS sequence or structural similarity

Genes annotated directly (43):
- Acan (aggrecan): involved in, IEP PMID:18364019
- Actl6a (actin-like 6A): involved in, IEP PMID:23677776
- Actl6b (actin-like 6B): involved in, IEP PMID:23677776
- Ahi1 (Abelson helper integration site 1): involved in, IEP PMID:19819228
- Akap5 (A-kinase anchoring protein 5): involved in, IEP PMID:19535604
- Akt1 (AKT serine/threonine kinase 1): involved in, IDA PMID:23681769
- Bag3 (BAG cochaperone 3): involved in, IEP PMID:19415333
- Dcx (doublecortin): involved in, IEP PMID:25487013
- Dll1 (delta like canonical Notch ligand 1): involved in, ISS; ISO
- Dpysl2 (dihydropyrimidinase-like 2): involved in, IEP PMID:8946055
- Eed (embryonic ectoderm development): involved in, IEP PMID:20515739
- Glra2 (glycine receptor, alpha 2): involved in, IEP PMID:12124753
- Gria1 (glutamate ionotropic receptor AMPA type subunit 1): involved in, IEP PMID:19446017
- Grin2a (glutamate ionotropic receptor NMDA type subunit 2A): involved in, IEP PMID:19446017
- Kcnh2 (potassium voltage-gated channel subfamily H member 2): involved in, IEP PMID:15365256
- Lhx1 (LIM homeobox 1): involved in, IEA; ISO
- Mecp2 (methyl CpG binding protein 2): involved in, IEP PMID:12605461
- Mpst (mercaptopyruvate sulfurtransferase): involved in, IEP PMID:9078435
- Mtor (mechanistic target of rapamycin kinase): involved in, IDA PMID:23681769
- Nefh (neurofilament heavy chain): involved in, IEP PMID:2108255
- Nefl (neurofilament light chain): involved in, IEP PMID:2108255
- Nefm (neurofilament medium chain): involved in, IEP PMID:2108255
- Neurog3 (neurogenin 3): involved in, IEP PMID:9130143
- Nf1 (neurofibromin 1): acts upstream of or within, ISO | involved in, ISS
- Nova1 (NOVA alternative splicing regulator 1): involved in, IEP PMID:12124753
- Npff (neuropeptide FF-amide peptide precursor): involved in, IEP PMID:12619141
- Pax6 (paired box 6): involved in, IEP PMID:20195794; IEA
- Pkd1 (polycystin 1, transient receptor potential channel interacting): involved in, IEA; ISO
- Plxdc1 (plexin domain containing 1): involved in, IEP PMID:20411127
- Ptbp2 (polypyrimidine tract binding protein 2): involved in, IEP PMID:12124753
- Ptn (pleiotrophin): involved in, IEP PMID:8453763
- Rapgef3 (Rap guanine nucleotide exchange factor 3): involved in, IEP PMID:18583150
- Rapgef4 (Rap guanine nucleotide exchange factor 4): involved in, IEP PMID:18583150
- Rnf2 (ring finger protein 2): involved in, IEP PMID:20515739
- Robo1 (roundabout guidance receptor 1): involved in, IEP PMID:10102268
- Robo2 (roundabout guidance receptor 2): involved in, IEP PMID:10102268
- Slit1 (slit guidance ligand 1): involved in, IEP PMID:10102268; IEA
- Slit2 (slit guidance ligand 2): involved in, IEP PMID:10102268; IEA
- Slit3 (slit guidance ligand 3): involved in, IEP PMID:10102268; IEA
- Sox11 (SRY-box transcription factor 11): involved in, ISS; IEA; ISO
- Srd5a1 (steroid 5 alpha-reductase 1): involved in, IEP PMID:8770891
- Suz12 (SUZ12 polycomb repressive complex 2 subunit): involved in, IEP PMID:20515739
- Vit (vitrin): involved in, IEA; ISO

Genes annotated directly: involved in, ISO (8):
Zic1, Zpr1, Loxl3, Foxb1, Enpp1, Sox4, Sox12, Nfix

Genes annotated directly: acts upstream of or within, ISO (7):
Ercc2, Fuz, Ift80, Med12, Nog, Phgdh, Ptprs

Further genes annotated to more specific terms (89):
Scyl1, Lrp8, Gdnf, Nkx2-2, Daam2, Ift172, Vldlr, Pax7, Ptch1, Gbx1, Lhx3, Tctn1, Dbx1, Tal1, Mir106a, Lbx1, Hoxc10, Wnt1, Sox6, Sox13, Draxin, Mdga2, Uncx, Ascl1, Sox1,
Drgx, Dll4, Vstm5, Intu, Adarb1, Hoxb8, Tbx20, Lhx5, Wnt3a, Arhgap36, Gsx2, Hoxd10, Olig2, Foxp1, Gdpd5, Gdf11, Pax3, Mir19b1, Gdf7, Gata2, Mir92a1, Abt1, Chrd, Pbx3, Phox2a,
Mir18a, Rfx4, Lmo4, Rab23, Lhx4, Mnx1, Reln, Foxn4, Mir92a2, Gsx1, Ift88, Nfe2l1, Olig3, Dcc, Scyl3, Dicer1, Cacna1a, Isl1, Gli3, Notch1, Isl2, Dab1, Ift122, Mir17, Gigyf2,
Lonrf2, Mir20a, Ighmbp2, Mir19a, Dmrt3, Gli2, Shh, Mir19b2, Sufu, Cln8, Dctn1, Mdga1, Smo, Dync2h1
